Kinase: NPR2 (natriuretic peptide receptor 2)
Species: Homo sapiens
Database: KEA3, PhosD.All library
Content: substrates predicted by PhosD

Predicted substrates (400):
PRKDC, IRF7, UBE2D1, TSSK3, RALA, PSG2, MTOR, RBX1, NFKB2, JAK2, PNKP, LRRK1, VAV3, ANKS1A, TRIM33, MAP3K3, PRKAA1, BAG3, SNIP1, UBE2G2, STAP2, PIM1, ACVR1B, ICAM1, UBE2I,
SHC1, CYTH2, RBSN, APBA3, RCN2, PLD1, SMAD4, PRKCE, RNF10, ABL1, TBC1D17, S100A4, PPP2R3A, ZNF521, SMAD5, UBE2H, ARFRP1, UBE2D3, AIRE, STAT5A, STAT3, ATR, MAP3K7, SGSM2, PIK3C2B,
ROS1, BIRC8, RNF11, MNAT1, CSNK1D, ANKS1B, VRK1, TRIM28, DROSHA, ARL5B, MAP4K1, ARF6, PSG9, APPL1, MET, MAPK13, CBLB, RNF115, PTPRJ, PSMA1, ERBB4, ZNRF1, ING3, SGK1, SRPK2,
MAP2K1, PSMA3, RIGI, CDK9, UBA2, CDK4, SPARCL1, TRIM26, NUMB, PLD2, PLK1, PAK1, CBR1, HNRNPU, DSTYK, PYCR3, GRB10, RAF1, PTPRF, AURKA, RET, RNF5, RELA, RHEBL1, XIAP,
WWP1, APBB2, RIPK2, BIRC2, SMAD2, SHC2, PSMA4, TRIM32, BIRC3, JAK1, CDK1, PAPPA2, RAB7A, HDAC6, MAPK1, PAK2, LTN1, UBE2S, ANKRD13B, ITSN2, PRKCB, BCL3, PDGFRB, EIF2AK4, TBC1D15,
IQGAP1, VCAM1, CDKN2A, VAV2, RPS11, PRKCZ, PTK6, PRKACA, YES1, PRKCA, FER, SMAD1, MID1, SH2B1, SPTBN1, SMURF2, RNF8, LRIG1, RUVBL1, ATF7IP, AKT1, STAT2, RNF185, EGFR, PHLDA1,
RUVBL2, NEK6, EFTUD2, CHD5, RPA3, BLK, MAP2K4, EEA1, ITCH, RFC5, TRPV1, EXOC8, RFC4, WASL, MAPK14, NPR2, RRAS2, CSK, PYCR1, ERBB2, CNKSR1, TNS3, SHC3, MDM4, LRP1,
TRIM39, KCNIP1, MCRS1, PIAS3, EHMT2, S100A9, CHFR, NUAK2, NOTCH4, PIK3CB, CHEK1, ZNF423, RNF2, BMX, CDK5, ACAA2, STAU1, RHOJ, NSD2, PML, HLCS, CDK2, ALCAM, RAB3B, KCNIP4,
TRAF6, FGR, ABL2, PSMA5, RPS2, LIG4, MAP2K2, ARF4, IRS2, NLK, ILF3, MYBPC1, CNTN2, RIOK2, RIPK3, DNM2, RNF213, MAP3K12, CSNK2A1, RPS6KA3, SHC4, MAPK9, IRS1, PSMA7, EPS15,
FRK, DARS1, OXSR1, IQGAP3, SRC, SMAD9, TBK1, MAST1, LYN, RMND5B, RAB2B, DTX3, ECT2, HGS, TOR4A, MDH1, IGFBP3, RPA1, PTPRS, UBE2Z, CSNK1A1, CBL, ARHGEF7, NRG1, RAB25,
FES, APPL2, TNC, GAB1, FN1, DGCR8, MAPK8, ARIH2, PHGDH, PRKCD, TNK2, KCNIP2, SMURF1, S100A11, POLR2H, USP5, DOK4, YAP1, LINGO1, ACTN4, MKRN3, UBE2V2, NEDD4, RASA1, RPA2,
POT1, ITK, HCK, TNS4, RAC2, MDC1, S100A7, DOK6, HCFC1, RAB13, DOK2, NTPCR, PLCG1, IRF3, STAT5B, APBB1, MAP3K14, SOS2, UHRF2, SMAD3, RHOG, AKT2, VAV1, CDK7, BMI1,
RAB5A, UBE2N, MAP3K1, MAPK8IP2, RNF111, EIF2AK2, STAP1, PRPF40A, SMAD6, UBE2D2, CEACAM1, DHX9, S100B, TGFBR2, DOK5, USP39, ARL1, GRB14, NFKBIE, SGSM3, MAPK8IP1, SYK, RNF126, DYNC1H1, EPHA2,
NFKB1, RNF144A, TRIP13, CAMK2G, HSD17B12, PTK2B, SOS1, SRPK1, RNF14, RANBP1, DZIP3, RAB3A, PSMC1, CBLC, MEX3B, PIK3C2A, IGF1R, TRAF2, SH2B3, GAPDH, ARHGEF5, ZMIZ1, NRAS, SMAD7, NUMBL,
EHHADH, RIPK1, TGFBR1, IKBKE, TLN1, TRIM41, PDGFRA, STUB1, DAB2, PBK, RIOK1, ROR1, LRSAM1, PIAS4, STAT1, PLCH1, PTK2, PSMA2, GRK2, TRIM8, NTRK2, NCAM1, EZR, RAB38, DOK1,
TNIK, GRB7, STK26, STK35, WAS, RAPH1, PRKG1, PTPRB, VCP, ANKRD13A, EPS8, APBB3, UBE2L3, BRCA1, IRS4, ZAP70, PRKD1, PLCG2, TRIM5, MAP2K3, SMG1, RASL12, EPB41, RIOK3, ERBB3
